Organism: Homo sapiens
Source: Enrichr library HuBMAP ASCTplusB augmented 2022
Set type: marker genes of a cell type
Resource: https://hubmapconsortium.github.io/ccf-asct-reporter/

Genes (102):
- FARSB (phenylalanyl-tRNA synthetase subunit beta)
- TARS1 (threonyl-tRNA synthetase 1)
- CCNC (cyclin C)
- HSPA4 (heat shock protein family A (Hsp70) member 4)
- HMGCS1 (3-hydroxy-3-methylglutaryl-CoA synthase 1)
- GMDS (GDP-mannose 4,6-dehydratase)
- PLK2 (polo like kinase 2)
- RSL24D1 (ribosomal L24 domain containing 1)
- HNRNPAB (heterogeneous nuclear ribonucleoprotein A/B)
- PLS1 (plastin 1)
- HNRNPC (heterogeneous nuclear ribonucleoprotein C)
- LRPPRC (leucine rich pentatricopeptide repeat containing)
- USP14 (ubiquitin specific peptidase 14)
- YME1L1 (YME1 like 1 ATPase)
- TXNRD1 (thioredoxin reductase 1)
- SC5D (sterol-C5-desaturase)
- IPO7 (importin 7)
- GCSH (glycine cleavage system protein H)
- EPCAM (epithelial cell adhesion molecule)
- TBC1D23 (TBC1 domain family member 23)
- OAT (ornithine aminotransferase)
- EPRS1 (glutamyl-prolyl-tRNA synthetase 1)
- UBE2J1 (ubiquitin conjugating enzyme E2 J1)
- PSMD14 (proteasome 26S subunit, non-ATPase 14)
- ITGB1 (integrin subunit beta 1)
- GSKIP (GSK3B interacting protein)
- KPNA3 (karyopherin subunit alpha 3)
- MASTL (microtubule associated serine/threonine kinase like)
- PPA1 (inorganic pyrophosphatase 1)
- PRMT9 (protein arginine methyltransferase 9)
- NCBP2 (nuclear cap binding protein subunit 2)
- GARS1 (glycyl-tRNA synthetase 1)
- SMIM15 (small integral membrane protein 15)
- GSPT1 (G1 to S phase transition 1)
- PSME4 (proteasome activator subunit 4)
- SLC16A1 (solute carrier family 16 member 1)
- NUCLEOLIN (nucleolin multifunctional protein)
- PEX13 (peroxisomal biogenesis factor 13)
- MORF4L2 (mortality factor 4 like 2)
- SMARCA5 (SNF2 related chromatin remodeling ATPase 5)
- G3BP2 (G3BP stress granule assembly factor 2)
- B4GALT4 (beta-1,4-galactosyltransferase 4)
- CLU (clusterin)
- MACIR (macrophage immunometabolism regulator)
- CDC42SE2 (CDC42 small effector 2)
- GADD45A (growth arrest and DNA damage inducible alpha)
- SINHCAF (SIN3-HDAC complex associated factor)
- ABRACL (ABRA C-terminal like)
- HMGCR (3-hydroxy-3-methylglutaryl-CoA reductase)
- ADAM9 (ADAM metallopeptidase domain 9)
- UBE2G1 (ubiquitin conjugating enzyme E2 G1)
- SNX5 (sorting nexin 5)
- RAD23B (RAD23 nucleotide excision repair protein B)
- URI1 (URI1 prefoldin like chaperone)
- MTHFD1L (methylenetetrahydrofolate dehydrogenase (NADP+ dependent) 1 like)
- TOMM5 (translocase of outer mitochondrial membrane 5)
- TAF5L (TATA-box binding protein associated factor 5 like)
- CDKN2B (cyclin dependent kinase inhibitor 2B)
- PSMD12 (proteasome 26S subunit, non-ATPase 12)
- PTPN11 (protein tyrosine phosphatase non-receptor type 11)
- PTS (6-pyruvoyltetrahydropterin synthase)
- TMX1 (thioredoxin related transmembrane protein 1)
- HACD2 (3-hydroxyacyl-CoA dehydratase 2)
- IQGAP1 (IQ motif containing GTPase activating protein 1)
- BZW1 (basic leucine zipper and W2 domains 1)
- MPZL1 (myelin protein zero like 1)
- EIF2S1 (eukaryotic translation initiation factor 2 subunit alpha)
- PSMA3 (proteasome 20S subunit alpha 3)
- DR1 (down-regulator of transcription 1)
- CYCS (cytochrome c, somatic)
- SLC20A2 (solute carrier family 20 member 2)
- MSMO1 (methylsterol monooxygenase 1)
- DESI2 (desumoylating isopeptidase 2)
- FBXO34 (F-box protein 34)
- ADSS2 (adenylosuccinate synthase 2)
- ASNS (asparagine synthetase (glutamine-hydrolyzing))
- DNM1L (dynamin 1L)
- PSMA1 (proteasome 20S subunit alpha 1)
- VPS26A (VPS26 retromer complex component A)
- SPAG1 (sperm associated antigen 1)
- CEBPG (CCAAT enhancer binding protein gamma)
- GRPEL1 (GrpE like 1, mitochondrial)
- ZBTB2 (zinc finger and BTB domain containing 2)
- FHL2 (four and a half LIM domains 2)
- NT5C3A (5'-nucleotidase, cytosolic IIIA)
- TRAM1 (translocation associated membrane protein 1)
- PLRG1 (pleiotropic regulator 1)
- UBE2H (ubiquitin conjugating enzyme E2 H)
- ZDHHC23 (zDHHC palmitoyltransferase 23)
- CDV3 (CDV3 homolog)
- IARS1 (isoleucyl-tRNA synthetase 1)
- CDK7 (cyclin dependent kinase 7)
- NUAK2 (NUAK family kinase 2)
- RAB9A (RAB9A, member RAS oncogene family)
- CYRIB (CYFIP related Rac1 interactor B)
- ZNF738 (zinc finger protein 738)
- CCNG1 (cyclin G1)
- RFK (riboflavin kinase)
- CD19 (CD19 molecule)
- SDC4 (syndecan 4)
- SNX2 (sorting nexin 2)
- RAB11A (RAB11A, member RAS oncogene family)

Set: Endometrial Epithelial Cells - Placenta
